Organism: Homo sapiens
Source: miEAA, miRWalk GO mature

microRNAs (33):
- hsa-miR-769-3p
- hsa-miR-32-5p
- hsa-miR-106b-5p
- hsa-miR-1-3p
- hsa-miR-92a-3p
- hsa-miR-484
- hsa-miR-215-5p
- hsa-miR-615-3p
- hsa-miR-29c-3p
- hsa-miR-25-3p
- hsa-miR-16-5p
- hsa-miR-221-3p
- hsa-let-7b-5p
- hsa-miR-877-3p
- hsa-miR-23b-3p
- hsa-miR-296-3p
- hsa-miR-335-5p
- hsa-miR-192-5p
- hsa-miR-155-5p
- hsa-miR-24-3p
- hsa-miR-1226-3p
- hsa-miR-18a-5p
- hsa-miR-346
- hsa-miR-15b-5p
- hsa-miR-1260b
- hsa-miR-100-5p
- hsa-miR-340-5p
- hsa-miR-375-3p
- hsa-miR-21-5p
- hsa-miR-26b-5p
- hsa-miR-124-3p
- hsa-miR-193b-3p
- hsa-miR-421

microRNA set: GO0050662 coenzyme binding
